GO term: regulation of protein kinase C signaling
Species: Xenopus laevis
Database: Gene Ontology annotations
Description: Any process that modulates the frequency, rate, or extent of a series of reactions, mediated by the intracellular serine/threonine kinase protein kinase C, which occurs as a result of a single trigger reaction or compound.
Identifier: GO:0090036
Parent terms: is a regulation of intracellular signal transduction
Regulates: regulates protein kinase C signaling
Aspect: biological process
Evidence codes: IEA electronic annotation

Genes annotated directly (1):
- akap12.L (A-kinase anchoring protein 12 L homeolog): acts upstream of or within, IEA
